VDR (Homo sapiens): relations recorded in curated interaction databases

VDR interacts with ACTL6A (HPRD) [PMID 12837248]; ACTN4 (BioGRID) [PMID 21078666]; ACVR1 (HPRD) [PMID 9267036]; AFF1 (BioGRID) [PMID 26329759]; AKAP9 (BioGRID) [PMID 33961781]; ANKRD11 (IntAct/BioGRID) [PMID 32296183]; ARID1A (HPRD) [PMID 12837248]; ATP6V1G2 (BioGRID) [PMID 33961781]; BAG1 (BioGRID/HPRD) [PMID 10967105]; BAZ1B (HPRD) [PMID 12837248]; BRCA1 (BioGRID) [PMID 19074549]; CCND3 (BioGRID/HPRD) [PMID 16105657, 21988832]; CDCA7L (BioGRID) [PMID 21988832]; CDK11B (BioGRID) [PMID 19538938]; CDK7 (BIND/HPRD) [PMID 15249124]; CDKN1A (BioGRID) [PMID 21088000]; CEBPA (BioGRID) [PMID 16357103]; CFH (IntAct/BioGRID) [PMID 21988832]; CHAF1A (HPRD) [PMID 12837248]; CLASRP (BIND/BioGRID) [PMID 15604093]; CNRIP1 (BioGRID) [PMID 24981860]; COPS2 (BioGRID) [PMID 10877839]; CREBBP (BioGRID/HPRD) [PMID 10224118, 10406465, 16434701]; CSNK2A1 (HPRD) [PMID 8622969]; CTNNB1 (DIP) [PMID 17517646].
VDR interacts with CUL3 (BioGRID) [PMID 35563538]; CXXC5 (BioGRID) [PMID 21988832]; EGR1 (IntAct) [PMID 20089040]; EP300 (IntAct/BioGRID) [PMID 15647825, 20089040, 32603375]; EZH2 (BioGRID) [PMID 27634302]; FGR (HPRD) [PMID 15919723]; FOS (BioGRID) [PMID 10330159]; FOXO3 (BioGRID) [PMID 20733005]; FOXO4 (BioGRID) [PMID 20733005]; GABARAPL1 (BIND/BioGRID/HPRD) [PMID 15604093]; GABARAPL2 (BIND/BioGRID/HPRD) [PMID 15604093]; GLMP (BioGRID) [PMID 33961781]; GNPAT (BIND/BioGRID) [PMID 15604093]; GOLM2 (BIND/BioGRID) [PMID 15604093]; GRIP1 (BioGRID) [PMID 14726489]; GRK2 (BioGRID) [PMID 28579429]; GTF2B (BIND/HPRD) [PMID 15249124]; HMGN3 (BIND/BioGRID/HPRD) [PMID 15604093]; HNF4A (BioGRID) [PMID 20371703]; HR (IntAct/BioGRID/HPRD) [PMID 12847098, 20512927]; HSP90AB1 (IntAct) [PMID 25910212]; HSPA8 (IntAct) [PMID 25910212]; IL12B (IntAct) [PMID 21310195]; JUN (BioGRID/HPRD) [PMID 10330159]; KDM5A (BIND/BioGRID/HPRD) [PMID 11358960].
VDR interacts with KLHDC3 (BioGRID) [PMID 33961781]; LCOR (BioGRID) [PMID 12535528]; LEF1 (IntAct/DIP) [PMID 17517646]; MAPK1 (BioGRID) [PMID 20371703]; MAPK3 (BioGRID) [PMID 20371703]; MDM2 (BioGRID) [PMID 25969952]; MED1 (IntAct/DIP/BioGRID/HPRD) [PMID 9653119, 10198638, 10235266, 10733574, 10753860, 12403843 and 5 more]; MED12 (BioGRID) [PMID 10198638, 10235266, 35091793]; MED13 (BioGRID) [PMID 10198638, 10235266]; MED14 (BioGRID) [PMID 10198638, 10235266, 10753860]; MED16 (BioGRID) [PMID 10198638, 10235266]; MED21 (BioGRID) [PMID 10198638]; MED23 (BioGRID) [PMID 10235266, 10753860]; MED24 (BioGRID) [PMID 10198638, 10235266]; MED4 (BioGRID) [PMID 10235266]; MED6 (BioGRID) [PMID 10198638, 10235266]; MED7 (BioGRID) [PMID 10235266]; MEOX2 (IntAct/BioGRID) [PMID 25910212]; MMRN2 (BioGRID) [PMID 21988832]; MXD1 (BioGRID) [PMID 23112173]; MYC (BioGRID) [PMID 23112173, 30606768]; NCOA1 (BIND/IntAct/DIP/BioGRID/HPRD) [PMID 9121466, 9878542, 10224118, 11075811, 11124027, 11149488 and 8 more]; NCOA2 (BIND/IntAct/DIP/BioGRID/HPRD) [PMID 9920895, 10748178, 11514567, 12089346, 12612084, 12893883 and 2 more]; NCOA3 (BIND/BioGRID) [PMID 9267036, 10224118, 10681591, 12893883, 15888456, 15919092 and 1 more]; NCOA4 (BioGRID) [PMID 15805579].
VDR interacts with NCOA6 (IntAct/BioGRID/HPRD) [PMID 10866662]; NCOR1 (BioGRID) [PMID 9878542, 10877839, 11124027, 12460926, 19098224]; NCOR2 (BioGRID) [PMID 9878542, 12460926]; NFKB1 (BioGRID) [PMID 26269414]; NFKB2 (BioGRID) [PMID 26269414]; NKD2 (BioGRID) [PMID 21988832]; NLRP3 (BioGRID) [PMID 31866999]; NR0B2 (BIND/BioGRID/HPRD) [PMID 15604093]; NR1H2 (BIND/BioGRID/HPRD) [PMID 15604093]; NR2E3 (BioGRID) [PMID 15919092]; NRIP1 (BIND/BioGRID/HPRD) [PMID 15604093]; NSD1 (BioGRID) [PMID 23975195]; NTAQ1 (IntAct/BioGRID) [PMID 32296183]; OTUD4 (IntAct/BioGRID) [PMID 32296183]; PACSIN2 (BioGRID) [PMID 33961781]; PLXDC2 (BioGRID) [PMID 33961781]; POLR2A (BioGRID) [PMID 10753860, 15890193, 15919092]; POU1F1 (BioGRID) [PMID 11891224]; POU2F1 (BioGRID) [PMID 10383413]; PPARG (BioGRID) [PMID 22884583]; PPP1CA (HPRD) [PMID 12036952]; PPP1CC (BioGRID) [PMID 12036952, 20733005]; PPP2CA (HPRD) [PMID 12036952]; PRCP (IntAct/BioGRID) [PMID 21988832]; PRKCSH (BioGRID) [PMID 21988832].
VDR interacts with PSMC5 (BIND/BioGRID/HPRD) [PMID 9831079, 14702340, 15604093]; PTPN3 (IntAct/BioGRID) [PMID 21119599]; RB1 (BioGRID) [PMID 11358960]; RELA (BioGRID) [PMID 26269414]; RHOBTB1 (BIND) [PMID 11358960]; RNF14 (BioGRID) [PMID 15805579]; RPS6KC1 (IntAct/BioGRID) [PMID 32296183]; RUNX1 (BioGRID) [PMID 12460926]; RUNX1T1 (BioGRID) [PMID 12460926]; RXRA (BIND/IntAct/DIP/BioGRID/HPRD) [PMID 9632709, 10037600, 10224118, 10733574, 11075811, 11124027 and 24 more]; RXRB (BIND/BioGRID/HPRD) [PMID 15604093, 21988832]; RXRG (BIND/IntAct/BioGRID/HPRD) [PMID 15604093, 15919723, 20211142, 32296183]; SETD2 (BioGRID) [PMID 33961781]; SIRT1 (BioGRID) [PMID 20733005]; SIRT5 (BioGRID) [PMID 33961781]; SMAD3 (BIND/IntAct/BioGRID/HPRD) [PMID 10037600, 11278756]; SMARCA2 (HPRD) [PMID 12837248]; SMARCA4 (HPRD) [PMID 12837248]; SMARCB1 (HPRD) [PMID 12837248]; SMARCC1 (HPRD) [PMID 12837248]; SMARCC2 (HPRD) [PMID 12837248]; SMARCD1 (HPRD) [PMID 12837248, 14698202]; SMARCE1 (HPRD) [PMID 12837248]; SNW1 (IntAct/BioGRID/HPRD) [PMID 9632709, 11514567, 12840015]; SNX18 (BioGRID) [PMID 33961781].
VDR interacts with SP1 (BioGRID) [PMID 16883603]; SQSTM1 (IntAct/BioGRID) [PMID 27728806, 30793399]; SRC (BioGRID) [PMID 12893883, 15919723, 16434701, 20371703, 21917910]; SRPK1 (IntAct/BioGRID) [PMID 23602568]; STAT1 (BioGRID/HPRD) [PMID 11909970]; STK38 (IntAct/BioGRID) [PMID 24981860]; SUPT16H (HPRD) [PMID 12837248]; TAF11 (BioGRID) [PMID 10744685]; TAF7 (BioGRID) [PMID 10409738]; TDG (BioGRID/HPRD) [PMID 12874288]; THRAP3 (BioGRID) [PMID 10198638]; TOP2B (HPRD) [PMID 12837248]; TP53 (IntAct/BioGRID) [PMID 20227041]; TPP2 (BioGRID) [PMID 33961781]; TRIM24 (HPRD) [PMID 9115274]; TRIP13 (IntAct/BioGRID) [PMID 25910212]; UCKL1 (BioGRID) [PMID 33961781]; USP4 (BioGRID) [PMID 33961781]; ZBTB16 (BioGRID/HPRD) [PMID 11719366, 12460926].
VDR is in a complex with ACTL6A (CORUM) [PMID 12837248]; ARID1A (CORUM) [PMID 12837248]; BAZ1B (CORUM) [PMID 12837248]; CHAF1A (CORUM) [PMID 12837248]; MED1 (CORUM) [PMID 9637681, 10235266]; MED12 (CORUM) [PMID 9637681, 10235266]; MED13 (CORUM) [PMID 9637681, 10235266]; MED14 (CORUM) [PMID 9637681, 10235266]; MED16 (CORUM) [PMID 9637681, 10235266]; MED17 (CORUM) [PMID 9637681, 10235266]; MED23 (CORUM) [PMID 9637681, 10235266]; MED24 (CORUM) [PMID 9637681, 10235266]; MED26 (CORUM) [PMID 9637681, 10235266]; MED4 (CORUM) [PMID 9637681, 10235266]; MED6 (CORUM) [PMID 9637681, 10235266]; MED7 (CORUM) [PMID 9637681, 10235266]; RXRA (IntAct) [PMID 8164684, 14681455, 15225774, 20171278, 22179700, 24466413 and 1 more]; RXRB (IntAct/CORUM) [PMID 9637681, 10235266, 14681455, 15225774, 27184385]; SMARCA2 (CORUM) [PMID 12837248]; SMARCA4 (CORUM) [PMID 12837248]; SMARCB1 (CORUM) [PMID 12837248]; SMARCC1 (CORUM) [PMID 12837248]; SMARCC2 (CORUM) [PMID 12837248]; SMARCD1 (CORUM) [PMID 12837248]; SMARCE1 (CORUM) [PMID 12837248].
VDR is in a complex with SUPT16H (CORUM) [PMID 12837248]; TOP2B (CORUM) [PMID 12837248].